# ap-type membrane coat adaptor complex

Organism: Homo sapiens
Source: Harmonizome dataset COMPARTMENTS Curated Protein Localization Evidence Scores
Set type: cellular component
Association: protein-cellular component associations by integrating evidence from manual literature curation
Measurement: association by literature curation

Any of several heterotetrameric complexes that link clathrin (or another coat-forming molecule, as hypothesized for AP-3 and AP-4) to a membrane surface; they are found on coated pits and coated vesicles, and mediate sorting of cargo proteins into vesicles. Each AP complex contains two large (a beta and one of either an alpha, gamma, delta, or epsilon) subunits (110-130 kDa), a medium (mu) subunit (approximately 50 kDa), and a small (sigma) subunit (15-20 kDa). (Gene Ontology, GO_0030119)

Genes (36):
AP1G2, AP2A1, AP3S2, AP3S1, AFTPH, AP2S1, AP5Z1, AP1S1, AP5S1, AP5M1, SGIP1, AP4M1, SYNRG, AP1G1, AP1S2, AP3M2, AP2B1, AP2A2, AP2M1, AP3B1, AP3B2, STON1, STON1-GTF2A1L, GGA2, GGA3,
AP1B1, ARCN1, AP1M1, AP1M2, GTF2A1L, LRRN3, AP3M1, EPS15, AP4B1, STON2, GGA1
